Disease: IMPG1-related recessive retinopathy
Species: Homo sapiens
Database: GenCC gene-disease validity submissions
Identifier: MONDO:1040037

Genes (1):
- IMPG1 (interphotoreceptor matrix proteoglycan 1): definitive (autosomal recessive, ClinGen) PMID:10601738 PMID:23993198
